# acyltransferase activity, acyl groups converted into alkyl on transfer

Organism: Candida tropicalis MYA-3404
Source: Gene Ontology annotations
Aspect: molecular function
Evidence codes: IEA electronic annotation

Catalysis of the transfer of an acyl group from one compound (donor) to another (acceptor), with the acyl group being converted into alkyl on transfer.

Genes annotated directly: enables, IEA (5):
- LYS21 (homocitrate synthase)
- CIT1 (citrate (Si)-synthase)
- LYS22 (Lys22p)
- LEU4 (2-isopropylmalate synthase)
- LEU42 (Leu42p)

Further genes annotated to more specific terms (3):
ERG13, LSC1, MLS1

Identifier: GO:0046912
Synonyms: acyltransferase, acyl groups converted into alkyl on transfer; transferase activity, transferring acyl groups, acyl groups converted into alkyl on transfer
Parent terms: is a acyltransferase activity
Child terms with annotated genes: 2-isopropylmalate synthase activity (2); ATP citrate synthase activity (1); homocitrate synthase activity (2); hydroxymethylglutaryl-CoA synthase activity (1); malate synthase activity (1)
